scopolamine
Homo sapiens, DSigDB

Evidence: ChEMBL activity

Targets (1):
- EHMT2 (euchromatic histone lysine methyltransferase 2): Potency 11220.2 nM
